Organism: Canis lupus familiaris
Source: Gene Ontology annotations
Aspect: biological process
Evidence codes: IEA electronic annotation

Genes annotated directly (1):
- TMEM119 (transmembrane protein 119): involved in, IEA

GO term: positive regulation of bone development
Any process that activates or increases the frequency, rate or extent of bone development.
Identifier: GO:1903012
Synonyms: up regulation of bone development; up-regulation of bone development; upregulation of bone development
Parent terms: is a positive regulation of developmental process; is a positive regulation of multicellular organismal process; is a regulation of bone development
Regulates: positively regulates bone development
